# PMC2908510__F3

Organism: Homo sapiens
Source: Harmonizome dataset PFOCR Pathway Figure Associations 2024
Set type: pathway
Association: protein-pathway associations extracted from figures in published literature
Measurement: association by literature curation

Normal and Cancer-Related Functions of the p160 Steroid Receptor Coactivator (SRC) Family (Pathway Figure Optical Character Recognition, )

Genes (7):
- AR (androgen receptor)
- IRS1 (insulin receptor substrate 1)
- IGF1 (insulin like growth factor 1)
- ERBB2 (erb-b2 receptor tyrosine kinase 2)
- EGFR (epidermal growth factor receptor)
- GAB2 (GRB2 associated binding protein 2)
- CSF1 (colony stimulating factor 1)

Study: PMC2908510
Link: https://pfocr.wikipathways.org/figures/PMC2908510__F3.html
